# Eclabion

Organism: Homo sapiens
Source: Human Phenotype Ontology gene annotations

A turning outward of the lip or lips, that is, eversion of the lips.

Genes with this phenotype in their diseases (30):
- ABCA12 (ATP binding cassette subfamily A member 12): Harlequin ichthyosis (ORPHA:457, frequent); Lamellar ichthyosis (ORPHA:313, frequent)
- ABHD5 (abhydrolase domain containing 5, lysophosphatidic acid acyltransferase): Neutral lipid storage disease with ichthyosis (ORPHA:98907, frequent)
- ALOX12B (arachidonate 12-lipoxygenase, 12R type): Lamellar ichthyosis (ORPHA:313, frequent)
- ALOXE3 (arachidonate epidermal lipoxygenase 3): autosomal recessive congenital ichthyosis 3 (OMIM:606545, 1/8); Lamellar ichthyosis (ORPHA:313, frequent)
- ASPRV1 (aspartic peptidase retroviral like 1): Lamellar ichthyosis (ORPHA:313, frequent)
- CERS3 (ceramide synthase 3): autosomal recessive congenital ichthyosis 9 (OMIM:615023, 1/1)
- CYP4F22 (cytochrome P450 family 4 subfamily F member 22): Lamellar ichthyosis (ORPHA:313, frequent)
- DBR1 (debranching RNA lariats 1): xerosis and growth failure with immune and pulmonary dysfunction syndrome (OMIM:620510, 2/4)
- EDA (ectodysplasin A): Oligodontia (ORPHA:99798, occasional)
- EDARADD (EDAR associated via death domain): Oligodontia (ORPHA:99798, occasional)
- FGFR1 (fibroblast growth factor receptor 1): Oligodontia (ORPHA:99798, occasional)
- GREM2 (gremlin 2, DAN family BMP antagonist): Oligodontia (ORPHA:99798, occasional)
- GTF2H5 (general transcription factor IIH subunit 5): trichothiodystrophy 3, photosensitive (OMIM:616395, 1/1)
- H4C5 (H4 clustered histone 5): Tessadori-Van Haaften neurodevelopmental syndrome 3 (OMIM:619950, 1/17)
- IRF6 (interferon regulatory factor 6): Oligodontia (ORPHA:99798, occasional)
- LIPN (lipase family member N): Lamellar ichthyosis (ORPHA:313, frequent)
- LRP6 (LDL receptor related protein 6): Oligodontia (ORPHA:99798, occasional)
- MAN1B1 (mannosidase alpha class 1B member 1): MAN1B1-CDG (ORPHA:397941, very rare)
- MSX1 (msh homeobox 1): Oligodontia (ORPHA:99798, occasional)
- NFIX (nuclear factor I X): Marshall-Smith syndrome (OMIM:602535, 18/28)
- NIPAL4 (NIPA like domain containing 4): Lamellar ichthyosis (ORPHA:313, frequent)
- PAX9 (paired box 9): Oligodontia (ORPHA:99798, occasional)
- RIN2 (Ras and Rab interactor 2): RIN2 syndrome (OMIM:613075, 3/3)
- SDR9C7 (short chain dehydrogenase/reductase family 9C member 7): Lamellar ichthyosis (ORPHA:313, frequent)
- SULT2B1 (sulfotransferase family 2B member 1): Lamellar ichthyosis (ORPHA:313, frequent)
- SUMO1 (small ubiquitin like modifier 1): Oligodontia (ORPHA:99798, occasional)
- TGFA (transforming growth factor alpha): Oligodontia (ORPHA:99798, occasional)
- TGM1 (transglutaminase 1): Bathing suit ichthyosis (ORPHA:100976, frequent); Lamellar ichthyosis (ORPHA:313, frequent)
- WNT10A (Wnt family member 10A): Oligodontia (ORPHA:99798, occasional)
- WNT10B (Wnt family member 10B): Oligodontia (ORPHA:99798, occasional)

Genes in whose patients this phenotype was looked for and not seen (1):
- SPINK5 (serine peptidase inhibitor Kazal type 5): Netherton syndrome (OMIM:256500, 0/1)

Further genes annotated to more specific terms (155):
EDA2R, MECP2, DIS3L2, LIMK1, CREBBP, RPS6KA3, FKBP6, CDH11, SMARCA2, MYCN, PCDHGC4, CCDC8, TBL2, RNU2-2, WDR26, RAB3GAP1, RAI1, GTF2IRD2, METTL27, PIGL, UBAP2L, QRICH1, KMT2C, KCNH1, TAF4,
ELN, POMGNT1, DNMT3A, PITX2, GTF2I, SCARF2, TBC1D24, MED13L, CHN1, BAZ1B, SLC25A24, DHX30, MAFB, UNC13A, ASXL3, OCRL, SRCAP, WDR35, PUS7, MED12L, SPECC1L, OBSL1, DRG1, PLXND1, EHMT1,
IRX5, HSPG2, GBA1, CDKL5, ERCC2, RAB3GAP2, ERCC5, STX1A, IFT56, KCNMA1, BUD23, CLIC2, IDUA, VPS37D, ANTXR1, MDH1, CLIP2, HRAS, TFAP2A, ERCC6, DOCK7, GTF2IRD1, MYO18B, RBMX, TMEM270,
ELFN1, WT1, REV3L, EIF4H, FHL1, TMEM147, BCL11A, TFE3, BCAS3, AP4B1, RFC2, SALL4, IFT140, MGAT2, IFT122, KCNK4, BDNF, H4C9, EDAR, MBD5, AP4E1, IFT43, NAA10, WDR19, REL,
XPO1, BMP2, PACS2, AHDC1, WDR83OS, SMG9, ERCC1, EEF1A2, SNRPN, PAX6, DNAJC30, POGZ, SETD1A, TCF3, ACBD6, TFAP2B, RPL10, FRMD4A, EPG5, ADAMTS2, FBXL4, ZSWIM6, FGD1, ESAM, ATXN7L3,
CHAMP1, NRAS, MED25, ATRX, NCF1, KIFBP, HGSNAT, EDNRA, TNPO2, FOXC1, FBXO11, IFT52, AP4M1, GON4L, SMS, CUL7, DENND5A, MAP1B, KDM2B, TBL1XR1, KIF7, H3-3A, SOX11, ADNP, MCOLN1,
AP4S1, SMARCA4, FOXG1, IGF1R, KANSL1

Identifier: HP:0012472
Synonyms: Eclabium; Everted lips; Outward turned lips
Parent terms: is a Abnormal lip morphology
Child terms with annotated genes: Everted lower lip vermilion (146); Everted upper lip vermilion (26)
